Organism: Homo sapiens
Source: Harmonizome dataset DisGeNET Gene-Disease Associations
Set type: disease
Association: gene-disease associations curated from genetic association studies
Measurement: genetic association by data aggregation from genome-wide association and other genetic association studies

Genes (50):
CHI3L1, FCGR2B, IL17A, ABCA3, ABL1, IL17F, DMBT1, BACH2, IFNG, CSF2RA, CD40LG, IL10, MARS1, ENO2, FCGR2A, PARP9, CD36, CEL, SOAT1, SLC27A5, ABCG1, SFTPC, FCGR2C, SLC7A7, PPARG,
ITGAX, IL6, SFTPD, CSF2, MUC1, SFTPB, ABCA1, OAS1, IL3, IL1B, CSF2RB, SFTPA1, CSF1, IL22, CYP27A1, CCR2, VDR, ADA, IL1A, CEACAM5, IL5, FARSB, SLC7A6, NPC2, SLA2

Gene list: Pulmonary Alveolar Proteinosis
A lung disease that is characterized by abnormal accumulation of surfactant occurs within the alveoli, interfering with gas exchange. (Human Disease Ontology, DOID_12120)
Link: https://www.disgenet.org/browser/0/1/0/C0034050
